GO term: regulation of plasma membrane bounded cell projection organization
Species: Homo sapiens
Database: Gene Ontology annotations
Description: Any process that modulates the frequency, rate or extent of a process involved in the formation, arrangement of constituent parts, or disassembly of plasma membrane bounded cell projections.
Identifier: GO:0120035
Parent terms: is a regulation of cell projection organization
Regulates: regulates plasma membrane bounded cell projection organization
Child terms with annotated genes: regulation of neuron projection development (375); regulation of microvillus organization (16); regulation of plasma membrane bounded cell projection assembly (207); regulation of lamellipodium organization (51); regulation of dendritic spine maintenance (16)
Aspect: biological process
Further genes annotated only to more specific terms: 575
Evidence codes: IBA biological aspect of ancestor; IEA electronic annotation; IGI genetic interaction; ISS sequence or structural similarity

Genes annotated directly (1):
- TREM2 (triggering receptor expressed on myeloid cells 2): involved in, IGI with ComplexPortal:CPX-1120 (occurs in microglial cell; occurs in hippocampal formation; part of cellular response to amyloid-beta) PMID:29518356; ISS; ISS (occurs in brain; occurs in microglial cell); IBA; 1 more

Genes annotated directly: involved in, IEA (5):
- LYN (LYN proto-oncogene, Src family tyrosine kinase)
- HCK (HCK proto-oncogene, Src family tyrosine kinase)
- NRP1 (neuropilin 1)
- STK26 (serine/threonine kinase 26)
- FAT3 (FAT atypical cadherin 3)
